Organism: Homo sapiens
Source: miEAA, GO Annotations indirect mature

microRNAs (331):
hsa-miR-665, hsa-miR-4500, hsa-miR-664a-3p, hsa-miR-635, hsa-miR-4420, hsa-miR-122b-5p, hsa-miR-1913, hsa-miR-3689a-3p, hsa-miR-590-3p, hsa-miR-6083, hsa-miR-1976, hsa-miR-127-5p, hsa-miR-938, hsa-miR-4649-3p, hsa-miR-651-5p, hsa-miR-23b-5p, hsa-miR-548i, hsa-miR-4528, hsa-miR-4775, hsa-miR-548h-5p, hsa-miR-548ae-5p, hsa-miR-1910-3p, hsa-miR-548aq-5p, hsa-miR-5186, hsa-miR-548ak,
hsa-miR-4279, hsa-miR-103a-3p, hsa-miR-544b, hsa-miR-6747-3p, hsa-miR-363-5p, hsa-miR-3972, hsa-miR-6766-5p, hsa-miR-150-5p, hsa-miR-30a-5p, hsa-miR-548av-5p, hsa-miR-6872-3p, hsa-miR-6499-3p, hsa-miR-7851-3p, hsa-miR-497-5p, hsa-miR-873-5p, hsa-miR-6839-3p, hsa-miR-4255, hsa-miR-4639-5p, hsa-miR-3973, hsa-miR-4682, hsa-miR-6822-3p, hsa-miR-490-3p, hsa-miR-548z, hsa-miR-4726-3p, hsa-miR-8054,
hsa-miR-6778-3p, hsa-miR-4667-3p, hsa-miR-7847-3p, hsa-miR-548x-3p, hsa-miR-455-3p, hsa-miR-4507, hsa-miR-6511a-5p, hsa-miR-4724-5p, hsa-miR-16-5p, hsa-miR-6837-3p, hsa-miR-548ap-5p, hsa-miR-6768-5p, hsa-miR-4458, hsa-miR-195-5p, hsa-miR-6814-5p, hsa-miR-1304-3p, hsa-miR-324-3p, hsa-miR-3674, hsa-miR-98-5p, hsa-miR-18a-3p, hsa-miR-6504-3p, hsa-miR-3689c, hsa-miR-650, hsa-miR-149-3p, hsa-miR-1303,
hsa-miR-6727-3p, hsa-miR-1293, hsa-miR-377-5p, hsa-miR-6756-5p, hsa-miR-6867-5p, hsa-miR-3689d, hsa-miR-498-5p, hsa-miR-3927-3p, hsa-miR-548h-3p, hsa-miR-4435, hsa-miR-661, hsa-miR-548y, hsa-miR-548o-5p, hsa-miR-16-1-3p, hsa-miR-4755-3p, hsa-miR-6893-5p, hsa-miR-4650-5p, hsa-miR-4284, hsa-miR-302f, hsa-miR-6890-3p, hsa-miR-101-3p, hsa-miR-3159, hsa-miR-4781-3p, hsa-miR-1227-3p, hsa-miR-548ar-5p,
hsa-miR-3116, hsa-miR-1278, hsa-miR-516a-5p, hsa-miR-6831-5p, hsa-miR-5702, hsa-miR-1290, hsa-miR-8057, hsa-miR-660-3p, hsa-let-7f-5p, hsa-miR-548at-3p, hsa-miR-548s, hsa-miR-548w, hsa-miR-6821-3p, hsa-miR-580-5p, hsa-miR-193b-5p, hsa-miR-511-3p, hsa-miR-548az-3p, hsa-miR-23a-5p, hsa-miR-124-3p, hsa-miR-1910-5p, hsa-miR-3613-3p, hsa-miR-425-5p, hsa-miR-96-5p, hsa-miR-4430, hsa-miR-582-5p,
hsa-miR-205-5p, hsa-miR-4282, hsa-miR-3163, hsa-miR-6779-5p, hsa-miR-93-5p, hsa-miR-656-3p, hsa-miR-335-3p, hsa-miR-4433a-3p, hsa-miR-6799-5p, hsa-miR-548d-5p, hsa-miR-548aj-3p, hsa-miR-6745, hsa-miR-4635, hsa-miR-6880-5p, hsa-miR-4784, hsa-miR-6771-3p, hsa-miR-362-3p, hsa-miR-424-5p, hsa-miR-642b-3p, hsa-miR-1537-3p, hsa-miR-1277-5p, hsa-miR-5196-3p, hsa-miR-3135b, hsa-miR-548au-5p, hsa-let-7b-5p,
hsa-miR-548f-3p, hsa-miR-6758-3p, hsa-miR-6809-5p, hsa-miR-548b-5p, hsa-miR-3174, hsa-miR-4785, hsa-miR-1202, hsa-miR-548d-3p, hsa-miR-6843-3p, hsa-miR-4716-5p, hsa-miR-548ah-3p, hsa-miR-6886-3p, hsa-miR-17-5p, hsa-miR-642a-3p, hsa-miR-7843-3p, hsa-miR-548ac, hsa-miR-550b-2-5p, hsa-miR-501-5p, hsa-miR-3614-3p, hsa-miR-4728-5p, hsa-miR-548k, hsa-let-7c-5p, hsa-miR-6072, hsa-miR-4252, hsa-miR-548aq-3p,
hsa-miR-3940-5p, hsa-miR-5590-3p, hsa-miR-3663-5p, hsa-miR-3192-5p, hsa-let-7a-5p, hsa-miR-6764-5p, hsa-miR-1238-3p, hsa-miR-548ab, hsa-miR-2467-3p, hsa-miR-548as-5p, hsa-miR-5580-3p, hsa-miR-548bb-3p, hsa-miR-504-3p, hsa-miR-568, hsa-miR-6073, hsa-miR-107, hsa-miR-548c-5p, hsa-miR-624-5p, hsa-miR-4743-5p, hsa-miR-605-5p, hsa-miR-122-5p, hsa-miR-4793-5p, hsa-let-7i-5p, hsa-miR-106b-5p, hsa-miR-4740-3p,
hsa-miR-7106-5p, hsa-miR-3655, hsa-miR-4762-3p, hsa-miR-5697, hsa-miR-21-5p, hsa-miR-3150b-3p, hsa-miR-4746-3p, hsa-miR-15b-5p, hsa-miR-6780a-5p, hsa-miR-588, hsa-miR-181b-3p, hsa-miR-4701-5p, hsa-miR-3924, hsa-miR-548j-3p, hsa-miR-4722-3p, hsa-miR-548am-3p, hsa-miR-2392, hsa-miR-6516-5p, hsa-miR-921, hsa-miR-1911-5p, hsa-miR-2682-3p, hsa-miR-5000-5p, hsa-miR-4317, hsa-miR-223-3p, hsa-miR-6851-5p,
hsa-miR-6883-5p, hsa-miR-4768-3p, hsa-miR-1-3p, hsa-miR-3187-3p, hsa-miR-4257, hsa-miR-6781-3p, hsa-miR-6790-3p, hsa-miR-548ae-3p, hsa-miR-1271-5p, hsa-miR-194-3p, hsa-miR-744-5p, hsa-miR-548e-3p, hsa-miR-1193, hsa-miR-4697-3p, hsa-miR-382-5p, hsa-miR-760, hsa-miR-197-3p, hsa-miR-6086, hsa-miR-155-3p, hsa-miR-4451, hsa-miR-375-3p, hsa-miR-378a-5p, hsa-miR-6840-3p, hsa-miR-4772-3p, hsa-miR-940,
hsa-miR-26b-5p, hsa-miR-548a-5p, hsa-miR-6891-3p, hsa-miR-6774-5p, hsa-miR-6134, hsa-let-7e-5p, hsa-miR-548ad-5p, hsa-miR-5091, hsa-miR-24-3p, hsa-miR-670-3p, hsa-miR-1283, hsa-miR-622, hsa-miR-6808-5p, hsa-miR-505-3p, hsa-miR-548ay-5p, hsa-miR-6780b-3p, hsa-miR-548am-5p, hsa-miR-1306-5p, hsa-miR-6807-5p, hsa-miR-4264, hsa-miR-548l, hsa-let-7g-5p, hsa-miR-7977, hsa-miR-6748-5p, hsa-miR-190a-3p,
hsa-miR-3178, hsa-miR-5189-3p, hsa-miR-1200, hsa-miR-6848-3p, hsa-miR-548ay-3p, hsa-miR-1827, hsa-miR-5006-5p, hsa-miR-5007-3p, hsa-let-7d-5p, hsa-miR-6131, hsa-miR-4485-5p, hsa-miR-551b-5p, hsa-miR-6785-5p, hsa-miR-4695-5p, hsa-miR-4483, hsa-miR-149-5p, hsa-miR-1915-3p, hsa-miR-3612, hsa-miR-937-5p, hsa-miR-138-2-3p, hsa-miR-183-5p, hsa-miR-142-3p, hsa-miR-219b-3p, hsa-miR-559, hsa-miR-6887-3p,
hsa-miR-4537, hsa-miR-548ar-3p, hsa-miR-181b-2-3p, hsa-miR-136-5p, hsa-miR-5011-5p, hsa-miR-483-5p, hsa-miR-4455, hsa-miR-548bb-5p, hsa-miR-5739, hsa-miR-335-5p, hsa-miR-3652, hsa-miR-3689b-3p, hsa-miR-1273h-5p, hsa-miR-4735-5p, hsa-miR-6794-3p, hsa-miR-15a-3p, hsa-miR-1972, hsa-miR-193b-3p, hsa-miR-6499-5p, hsa-miR-4303, hsa-miR-142-5p, hsa-miR-4324, hsa-miR-653-3p, hsa-miR-548a-3p, hsa-miR-210-3p,
hsa-miR-30b-3p, hsa-miR-15a-5p, hsa-miR-6838-5p, hsa-miR-548j-5p, hsa-miR-1247-3p, hsa-miR-584-3p

microRNA set: cytoplasmic side of endoplasmic reticulum membrane (GO:0098554)
